microRNA set: TBL1XR1
Species: Homo sapiens
Database: miEAA, NPInter mature

microRNAs (202):
hsa-miR-19b-1-5p, hsa-miR-25-3p, hsa-miR-199a-5p, hsa-miR-922, hsa-miR-424-3p, hsa-miR-489-3p, hsa-miR-15a-3p, hsa-miR-33a-3p, hsa-miR-520c-3p, hsa-miR-190a-5p, hsa-miR-20a-3p, hsa-miR-758-3p, hsa-miR-500b-5p, hsa-miR-6835-3p, hsa-miR-297, hsa-miR-216a-3p, hsa-miR-224-5p, hsa-miR-503-5p, hsa-miR-18a-3p, hsa-miR-3149, hsa-miR-93-3p, hsa-miR-429, hsa-miR-374c-5p, hsa-miR-548p, hsa-miR-570-3p,
hsa-miR-606, hsa-miR-548d-3p, hsa-miR-328-3p, hsa-miR-148a-3p, hsa-miR-502-5p, hsa-miR-3183, hsa-miR-144-3p, hsa-miR-103a-2-5p, hsa-miR-363-3p, hsa-miR-34c-3p, hsa-miR-376a-5p, hsa-miR-140-3p, hsa-miR-219a-5p, hsa-miR-625-3p, hsa-miR-424-5p, hsa-miR-1324, hsa-miR-6893-3p, hsa-miR-615-3p, hsa-miR-425-5p, hsa-miR-381-3p, hsa-miR-200c-3p, hsa-miR-3118, hsa-miR-302a-3p, hsa-miR-944, hsa-miR-96-5p,
hsa-miR-302b-3p, hsa-miR-1261, hsa-miR-105-3p, hsa-miR-520a-5p, hsa-miR-384, hsa-miR-1323, hsa-miR-4429, hsa-miR-330-3p, hsa-miR-656-3p, hsa-miR-372-3p, hsa-miR-320d, hsa-miR-373-3p, hsa-miR-487a-3p, hsa-miR-130a-3p, hsa-miR-3134, hsa-miR-30b-3p, hsa-miR-146b-5p, hsa-miR-622, hsa-miR-106b-3p, hsa-miR-520d-5p, hsa-miR-568, hsa-miR-4295, hsa-miR-340-3p, hsa-miR-641, hsa-miR-141-3p,
hsa-miR-29a-5p, hsa-miR-520e-3p, hsa-miR-1264, hsa-miR-182-3p, hsa-miR-376b-3p, hsa-miR-362-5p, hsa-miR-582-3p, hsa-miR-433-3p, hsa-miR-186-3p, hsa-miR-340-5p, hsa-miR-199b-5p, hsa-miR-3192-5p, hsa-miR-497-3p, hsa-miR-5590-3p, hsa-miR-200a-5p, hsa-miR-670-5p, hsa-miR-363-5p, hsa-miR-130b-3p, hsa-miR-137-3p, hsa-miR-223-3p, hsa-miR-3666, hsa-miR-154-3p, hsa-miR-371a-3p, hsa-miR-15b-5p, hsa-miR-377-3p,
hsa-miR-491-3p, hsa-miR-135b-5p, hsa-miR-335-3p, hsa-miR-449a, hsa-miR-106a-3p, hsa-miR-4257, hsa-miR-92a-1-5p, hsa-miR-1271-3p, hsa-miR-139-3p, hsa-miR-126-3p, hsa-miR-519d-3p, hsa-miR-616-3p, hsa-miR-548k, hsa-miR-338-3p, hsa-miR-187-3p, hsa-miR-138-2-3p, hsa-miR-33b-3p, hsa-miR-217-5p, hsa-miR-664a-3p, hsa-miR-320c, hsa-miR-494-3p, hsa-miR-125b-2-3p, hsa-miR-18b-5p, hsa-miR-7-2-3p, hsa-miR-34a-3p,
hsa-miR-493-5p, hsa-miR-410-3p, hsa-miR-6838-5p, hsa-miR-9-5p, hsa-miR-21-3p, hsa-miR-1257, hsa-miR-7153-5p, hsa-miR-655-3p, hsa-miR-495-3p, hsa-miR-520b-3p, hsa-miR-3133, hsa-miR-761, hsa-miR-32-3p, hsa-miR-195-3p, hsa-miR-142-3p, hsa-miR-28-3p, hsa-miR-152-3p, hsa-miR-376a-3p, hsa-miR-181c-3p, hsa-miR-454-3p, hsa-miR-148b-3p, hsa-miR-16-1-3p, hsa-miR-196b-3p, hsa-miR-5688, hsa-miR-543,
hsa-miR-379-3p, hsa-miR-92b-3p, hsa-miR-431-5p, hsa-miR-29b-2-5p, hsa-miR-4286, hsa-miR-323a-3p, hsa-miR-200a-3p, hsa-miR-20b-3p, hsa-miR-302d-3p, hsa-miR-34b-3p, hsa-miR-488-3p, hsa-miR-449b-3p, hsa-miR-190b-5p, hsa-miR-526b-3p, hsa-miR-214-3p, hsa-miR-369-3p, hsa-miR-382-5p, hsa-miR-599, hsa-miR-452-3p, hsa-miR-302e, hsa-miR-3182, hsa-miR-513b-5p, hsa-miR-646, hsa-miR-133b, hsa-miR-320b,
hsa-miR-3681-3p, hsa-miR-567, hsa-miR-367-3p, hsa-miR-590-3p, hsa-miR-4301, hsa-miR-301b-3p, hsa-miR-374b-3p, hsa-miR-183-3p, hsa-miR-503-3p, hsa-miR-103b, hsa-miR-4735-5p, hsa-miR-146a-3p, hsa-miR-4782-5p, hsa-miR-1301-3p, hsa-miR-301a-3p, hsa-miR-200b-3p, hsa-miR-300, hsa-miR-888-3p, hsa-miR-875-3p, hsa-miR-501-3p, hsa-miR-15b-3p, hsa-miR-374a-3p, hsa-miR-548s, hsa-miR-548o-3p, hsa-miR-34c-5p,
hsa-miR-542-3p, hsa-miR-370-3p
